EIF4A1
Homo sapiens, miEAA, miRTarBase mature

microRNAs (25):
- hsa-let-7b-5p
- hsa-let-7e-5p
- hsa-miR-1238-3p
- hsa-miR-1284
- hsa-miR-155-5p
- hsa-miR-15b-5p
- hsa-miR-23b-3p
- hsa-miR-26b-5p
- hsa-miR-3154
- hsa-miR-361-5p
- hsa-miR-3613-5p
- hsa-miR-3674
- hsa-miR-3689d
- hsa-miR-378a-5p
- hsa-miR-421
- hsa-miR-4802-5p
- hsa-miR-484
- hsa-miR-493-3p
- hsa-miR-615-3p
- hsa-miR-670-3p
- hsa-miR-6851-5p
- hsa-miR-744-5p
- hsa-miR-769-3p
- hsa-miR-93-3p
- hsa-miR-935
